Disease: schizophrenia 15
Species: Homo sapiens
Database: Rat Genome Database disease ontology annotations
Description: A schizophrenia that has material basis in a mutation of the SHANK3 gene on chromosome 22q13.33.
Identifier: DOID:0070091
Synonyms: SCZD15
Parent terms: is a autosomal dominant disease; is a schizophrenia
Evidence codes: IAGP association of genotype and phenotype

Genes annotated directly (1):
- SHANK3 (SH3 and multiple ankyrin repeat domains 3): IAGP from ClinVar; IAGP from OMIM; IAGP from ClinVar PMID:24759409; 2 more
